Transcription factor: KMT2B (lysine methyltransferase 2B)
Species: Homo sapiens
Database: ChEA3 tissue library, pancreas
Content: genes co-expressed with the factor in samples of this tissue

Co-expressed genes (300):
DHX34, CLASRP, ANAPC2, ZMIZ2, HGS, DENND4B, REXO1, MAP2K7, UBALD1, TEPSIN, PIDD1, DCAF15, TBC1D17, CAPN10, BICRA, FAAP100, INTS11, ZNF276, PRR12, HDAC10, MTA1, RHOT2, DGKQ, AC093838.4, TMEM259,
DDX51, ZNF316, BRAT1, SELENOO, SPPL2B, ZNF707, LIME1, ANKRD11, PACS2, SIN3B, RABEP2, GLI4, RAB40C, ZDHHC8, CC2D1A, DOCK6, INPP5E, PRKD2, SNAPC4, MROH1, KMT5C, TRABD, MIGA2, PROSER3, LZTS2,
ZNF335, UCKL1, BRF1, DUS1L, SH2B1, ZNF444, TRIM11, ARFGAP1, PPP1R12C, EML3, ARHGEF1, C1orf159, KIFC2, E4F1, LRRC14, PNKP, ABCC10, RHBDF2, CAPN15, TAFAZZIN, IDUA, TRMT1, RFX1, POLRMT, RP11-274B21.3,
MAPK8IP3, WASH7P, XAB2, ATP13A1, OGFR, SPATA20, TAF1C, CSNK1G2, VPS9D1, SIRT7, ZGPAT, LCAT, RNF31, KAT2A, TSC2, FAM193B, MNT, STK25, SLC26A6, SLC8B1, ZNF205, D2HGDH, CACTIN, WDR90, SYMPK,
FBXL6, GRK2, MAU2, TUBGCP6, ARRDC1, MED15, ENGASE, CEP131, TSNARE1, NDOR1, CCDC9, ANKRD13D, ANKMY1, SLC12A9, RTEL1-TNFRSF6B, FHIP2B, AGAP3, ELMO3, PKD1P6, FHOD1, IRF3, MED25, CENPT, POLM, WASH6P,
NPEPL1, WASH2P, STK11, GGA1, CPSF1, AGAP5, MZF1, AGAP4, ATXN2L, SNRNP70, FZR1, PLEKHH3, ZNF692, DENND6B, AGAP6, ATG4B, CCDC57, RFNG, RABL6, NFKB2, CLCN7, SF3A2, KLHL17, TRAPPC14, NEURL4,
TRPM4, ABHD17A, HSF1, SBNO2, GRAMD1A, MRI1, GTF2IRD1, EME2, ADCK5, PPIL2, TCIRG1, MIB2, ZNF517, LRSAM1, GSDMD, CLK2, BTBD2, LZTR1, TYK2, PNPLA2, CCDC142, SIGIRR, THBS3, CICP14, MIER2,
GIGYF1, SIX5, ANKS3, ATAD3B, CIAO3, ANO8, CDC37, CNKSR1, NFATC2IP, CTDSP1, DTX2P1, ZFTRAF1, CDK10, MAN2C1, TBC1D10B, FLYWCH1, FCSK, RDH13, LLGL2, TRMT2A, PCED1A, DGAT1, EHMT1, ZBTB48, INO80B,
PIGQ, KRI1, CROCC, HEXD, FASTK, TMC6, STK11IP, ZNF865, ZBTB7A, CEP170B, IGHMBP2, AKAP17A, GGA3, PPP1R16A, FBF1, WDR81, PLD2, UNKL, SULT1A3, WASH3P, FCHSD1, LMF2, PLXNA3, TMEM44, ZNF513,
PRR5, SCRIB, TRIP10, DMWD, RECQL5, INPPL1, ZNF579, ACIN1, TOP3B, NOXA1, ARHGAP33, SPRN, SPDYE10, APBA3, NRBP2, ZNF213, ALDH16A1, PHYKPL, AP5Z1, PILRB, TONSL, PICK1, EGFL8, CABIN1, RRN3P3,
HDAC7, FBRS, ABCA7, MICALL2, MYL5, TMC4, TRPV1, SPDYE3, MAP3K11, TNK2, GATD1, PLEKHN1, XRCC3, RTEL1, TECPR1, ACAP3, CPT1B, MGRN1, AGER, PFKL, PLXNB1, ARHGEF16, CDK18, SH3GL1P3, LPAR2,
TNFRSF25, LRFN4, DMPK, CYBC1, RHPN1, NPIPB5, SCNN1D, SLC27A1, EDC4, FAM156B, DOT1L, USP36, TELO2, AGAP9, SH2D3A, EPS8L2, LPIN3, ERF, LY6G5B, TMEM86B, FBXL8, MED24, FBXO46, PLA2G6, WDR24
